Leukemia_Palomero06_13genes
Homo sapiens, GeneSigDB

Table 2. TAL1 targets differentially expressed in TAL1-positive versus HOX11/HOX11L2-positive primary T-ALL samples

Tissue: Leukemia
Study organism: Human
Platform: affy_U133A
Source paper: PMID 16621969, Table21

Genes (13):
ARAF, CACNG4, CHRNA5, CNOT9, FRG1, IFNAR1, IL10RA, NCF1, SERPINB2, TMEFF1, TRAF3, TTC3, UBXN1
